microRNA set: negative regulation of response to cytokine stimulus (GO:0060761)
Species: Mus musculus
Database: miEAA, GO Annotations indirect mature

microRNAs (7):
mmu-miR-145a-5p, mmu-miR-7a-5p, mmu-miR-10b-5p, mmu-let-7b-5p, mmu-miR-10a-5p, mmu-miR-1a-3p, mmu-miR-7b-5p
